arthrogryposis, renal dysfunction, and cholestasis 2
Homo sapiens, Alliance of Genome Resources disease annotations

An arthrogryposis, renal dysfunction, and cholestasis that has material basis in homozygous or compound heterozygous mutation in VIPAS39 on 14q24.3.

Identifier: DOID:0111354
Synonyms: ARCS2
Parent terms: is a ARC syndrome
Evidence codes: IAGP association of genotype and phenotype

Associated genes (1):
- VIPAS39 (VPS33B interacting protein, apical-basolateral polarity regulator, spe-39 homolog): implicated, IAGP
